# acetoacetate-CoA ligase activity

Organism: Mus musculus
Source: Gene Ontology annotations
Aspect: molecular function
Evidence codes: IBA biological aspect of ancestor; IEA electronic annotation; ISO sequence orthology; ISS sequence or structural similarity

Catalysis of the reaction: acetoacetate + ATP + CoA = acetoacetyl-CoA + AMP + diphosphate + H+.

Genes annotated directly (1):
- Aacs (acetoacetyl-CoA synthetase): enables, IEA; ISS; IBA; ISO

Identifier: GO:0030729
Synonyms: acetoacetyl-CoA synthetase activity
Parent terms: is a CoA-ligase activity
